Organism: Homo sapiens
Source: Harmonizome dataset Pathway Commons Protein-Protein Interactions
Set type: interacting protein
Association: protein-protein associations from low-throughput or high-throughput protein-protein interaction data
Measurement: association by data aggregation

Genes (23):
- AR (androgen receptor)
- BTRC (beta-transducin repeat containing E3 ubiquitin protein ligase)
- CNOT1 (CCR4-NOT transcription complex subunit 1)
- CNOT6L (CCR4-NOT transcription complex subunit 6 like)
- CNOT7 (CCR4-NOT transcription complex subunit 7)
- CNOT8 (CCR4-NOT transcription complex subunit 8)
- CUL1 (cullin 1)
- FBXL3 (F-box and leucine rich repeat protein 3)
- FBXW11 (F-box and WD repeat domain containing 11)
- FBXW2 (F-box and WD repeat domain containing 2)
- HMGN1 (high mobility group nucleosome binding domain 1)
- HOXB9 (homeobox B9)
- HOXC8 (homeobox C8)
- PICK1 (protein interacting with PRKCA 1)
- POPDC2 (popeye domain cAMP effector 2)
- PRKCA (protein kinase C alpha)
- PRMT1 (protein arginine methyltransferase 1)
- SKP1 (S-phase kinase associated protein 1)
- SKP2 (S-phase kinase associated protein 2)
- SMAD1 (SMAD family member 1)
- SMAD9 (SMAD family member 9)
- SRA1 (steroid receptor RNA activator 1)
- UBC (ubiquitin C)

Set: BTG2
BTG family, member 2. The protein encoded by this gene is a member of the BTG/Tob family. This family has structurally related proteins that appear to have antiproliferative properties. This encoded protein is involved in the regulation of the G1/S transition of the cell cycle. [provided by RefSeq, Jul 2008] (NCBI Entrez Gene Database, 7832)
Link: http://www.ncbi.nlm.nih.gov/gene/7832
